pyruvate decarboxylase deficiency
Xenopus laevis, Alliance of Genome Resources disease annotations

A carbohydrate metabolic disorder characterized by the buildup of lactic acid in the body and a variety of neurological problems and caused by a deficiency of one of the three enzymes in the pyruvate dehydrogenase complex.

Identifier: DOID:3649
Synonyms: ataxia with lactic acidosis; ataxia with lactic acidosis I; deficiency of pyruvic dehydrogenase; intermittent ataxia with abnormal pyruvate metabolism; intermittent ataxia with pyruvate dehydrogenase deficiency; intermittent ataxia with pyruvate dehydrogenase, or decarboxylase deficiency
Parent terms: is a carbohydrate metabolic disorder; is a mitochondrial metabolism disease; is a Pyruvate Metabolism, Inborn Errors; is a Metabolic Brain Diseases, Inborn; is a X-Linked Intellectual Developmental Disorders
Evidence codes: IEA electronic annotation

Associated genes (10):
- dlat.L (dihydrolipoamide S-acetyltransferase L homeolog): implicated via orthology, IEA based on DLAT (Hsa)
- pck2.L (phosphoenolpyruvate carboxykinase 2 (mitochondrial) L homeolog): implicated via orthology, IEA based on PCK2 (Hsa)
- pck2.S (phosphoenolpyruvate carboxykinase 2 (mitochondrial) S homeolog): implicated via orthology, IEA based on PCK2 (Hsa)
- pdha1.L (pyruvate dehydrogenase E1 alpha 1 subunit L homeolog): implicated via orthology, IEA based on PDHA1 (Hsa)
- pdha1.S (pyruvate dehydrogenase E1 alpha 1 subunit S homeolog): implicated via orthology, IEA based on PDHA1 (Hsa)
- pdhb.L (pyruvate dehydrogenase E1 beta subunit L homeolog): implicated via orthology, IEA based on PDHB (Hsa)
- pdhb.S (pyruvate dehydrogenase E1 beta subunit S homeolog): implicated via orthology, IEA based on PDHB (Hsa)
- pdhx.L (pyruvate dehydrogenase complex component X L homeolog): implicated via orthology, IEA based on PDHX (Hsa)
- pdhx.S (pyruvate dehydrogenase complex component X S homeolog): implicated via orthology, IEA based on PDHX (Hsa)
- pdp1.L (pyruvate dehydrogenase phosphatase catalytic subunit 1 L homeolog): implicated via orthology, IEA based on PDP1 (Hsa)
